Organism: Homo sapiens
Source: DSigDB
Evidence: PubChem bioassay activity

Targets (23):
- AHR (aryl hydrocarbon receptor): Potency 0.7079 uM; Potency 10.5909 uM; AhR Potency (uM) 12.3481 uM
- AR (androgen receptor): Potency 13.9608 uM
- CYP19A1 (cytochrome P450 family 19 subfamily A member 1): Potency 19.7202 uM
- CYP3A4 (cytochrome P450 family 3 subfamily A member 4): Potency 7.9433 uM
- DRD1 (dopamine receptor D1)
- DRD2 (dopamine receptor D2)
- ESR1 (estrogen receptor 1): Potency 0.6682 uM
- HCRTR1 (hypocretin receptor 1)
- HSPB1 (heat shock protein family B (small) member 1): Ratio Potency (uM) 12.5557 uM
- KCNQ1 (potassium voltage-gated channel subfamily Q member 1)
- MAPT (microtubule associated protein tau): Potency 11.2202 uM
- MCOLN3 (mucolipin TRP cation channel 3)
- NFE2L2 (NFE2 like bZIP transcription factor 2): Potency 18.8336 uM
- NPC1 (NPC intracellular cholesterol transporter 1): Potency 0.5012 uM
- NPSR1 (neuropeptide S receptor 1): Potency 3.1623 uM
- OXTR (oxytocin receptor)
- PADI4 (peptidyl arginine deiminase 4)
- PKM (pyruvate kinase M1/2): Potency 14.1254 uM
- SLC12A5 (solute carrier family 12 member 5)
- SLC6A3 (solute carrier family 6 member 3)
- SMN2 (survival of motor neuron 2, centromeric): Potency 12.5893 uM
- TSHR (thyroid stimulating hormone receptor)
- VDR (vitamin D receptor): Potency 35.4813 uM

Compound: NITAZOXANIDE
